Organism: Homo sapiens
Source: Harmonizome dataset WikiPathways Pathways 2014
Set type: pathway

Genes (23):
- AKT1 (AKT serine/threonine kinase 1)
- ANGPT1 (angiopoietin 1)
- ARNT (aryl hydrocarbon receptor nuclear translocator)
- CREBBP (CREB binding lysine acetyltransferase)
- FGF2 (fibroblast growth factor 2)
- FGFR2 (fibroblast growth factor receptor 2)
- FLT1 (fms related receptor tyrosine kinase 1)
- HIF1A (hypoxia inducible factor 1 subunit alpha)
- KDR (kinase insert domain receptor)
- MAPK1 (mitogen-activated protein kinase 1)
- MMP9 (matrix metallopeptidase 9)
- NOS3 (nitric oxide synthase 3)
- PDGFB (platelet derived growth factor subunit B)
- PDGFRA (platelet derived growth factor receptor alpha)
- PIK3CA (phosphatidylinositol-4,5-bisphosphate 3-kinase catalytic subunit alpha)
- PLCG1 (phospholipase C gamma 1)
- PTK2 (protein tyrosine kinase 2)
- SMAD1 (SMAD family member 1)
- SRC (SRC proto-oncogene, non-receptor tyrosine kinase)
- TEK (TEK receptor tyrosine kinase)
- TIMP2 (TIMP metallopeptidase inhibitor 2)
- TIMP3 (TIMP metallopeptidase inhibitor 3)
- VEGFA (vascular endothelial growth factor A)

Gene list: Angiogenesis(Homo sapiens)
Link: http://www.wikipathways.org/instance/WP1539_r79949
